Organism: Candidozyma auris
Source: Gene Ontology annotations
Aspect: biological process
Evidence codes: IEA electronic annotation

Genes annotated directly: acts upstream of or within, IEA (4):
B9J08_005037 B9J08_003258 B9J08_003355 B9J08_003851

GO term: mitophagy
The selective autophagy process in which a mitochondrion is degraded by macroautophagy.
Identifier: GO:0000423
Synonyms: macromitophagy
Parent terms: is a autophagy of mitochondrion; is a macroautophagy
